microRNA set: UUCAAGC
Species: Homo sapiens
Database: miEAA, miRBase Seed family mature

microRNAs (1):
- hsa-miR-498-5p
